# TG(22:1(13Z)/18:3(6Z,9Z,12Z)/22:5(7Z,10Z,13Z,16Z,19Z))

Organism: Homo sapiens
Source: Harmonizome dataset HMDB Metabolites of Enzymes
Set type: metabolite
Association: protein-metabolite associations by manual literature curation
Measurement: association by literature curation

Genes (34):
APOA1 APOA4 APOA5 APOB APOC3 APOE CD36 CEL CES1 CETP CPT1A CPT1B CPT2 DGAT1 DGAT2 LIPA LIPC LIPE LIPF LIPG LPL MGLL MOGAT1 MOGAT2 MOGAT3
MTTP P4HB PLB1 PNLIP PNLIPRP1 PNLIPRP2 PNPLA3 PNPLA4 SLC27A1

Link: http://www.hmdb.ca/metabolites/HMDB51694
